Organism: Homo sapiens
Source: Harmonizome dataset MW Enzyme Metabolite Associations
Set type: metabolite
Association: protein-metabolite associations from low-throughput or high-throughput metabolomics studies
Measurement: association by data aggregation

Genes (8):
- ENO1 (enolase 1)
- ENO2 (enolase 2)
- ENO3 (enolase 3)
- NANS (N-acetylneuraminate synthase)
- PCK1 (phosphoenolpyruvate carboxykinase 1)
- PCK2 (phosphoenolpyruvate carboxykinase 2, mitochondrial)
- PKLR (pyruvate kinase L/R)
- PKM (pyruvate kinase M1/2)

Gene list: Phosphoenolpyruvic acid
A monocarboxylic acid that is acrylic acid substituted by a phosphonooxy group at position 2. It is a metabolic intermediate in pathways like glycolysis and gluconeogenesis. (Chemical Entities of Biological Interest Ontology, CHEBI_44897)
Link: https://www.kegg.jp/entry/C00074
